# Hepatic Stupor

Organism: Homo sapiens
Source: DisGeNET, curated associations
Class: Disease or Syndrome

Associated genes (13):
- TSPO (translocator protein): score 0.30; CTD; 2 papers
- GABRA1 (gamma-aminobutyric acid type A receptor subunit alpha1): score 0.30; CTD; 1 papers
- GABRB1 (gamma-aminobutyric acid type A receptor subunit beta1): score 0.30; CTD; 1 papers
- GABRG2 (gamma-aminobutyric acid type A receptor subunit gamma2): score 0.30; CTD; 1 papers
- GC (GC vitamin D binding protein): score 0.30; CTD; 1 papers
- GLUL (glutamate-ammonia ligase): score 0.30; CTD; 1 papers
- LTA (lymphotoxin alpha): score 0.30; CTD; 1 papers
- MAOA (monoamine oxidase A): score 0.30; CTD; 3 papers
- MAOB (monoamine oxidase B): score 0.30; CTD; 1 papers
- NOS1 (nitric oxide synthase 1): score 0.30; CTD; 2 papers
- OPRM1 (opioid receptor mu 1): score 0.30; CTD; 1 papers
- PRKDC (protein kinase, DNA-activated, catalytic subunit): score 0.30; CTD; 1 papers
- TNF (tumor necrosis factor): score 0.30; CTD; 2 papers

UMLS: C0751198
